Organism: Mus musculus
Source: miEAA, GO Annotations indirect mature

microRNAs (12):
mmu-miR-743a-3p, mmu-miR-466i-5p, mmu-miR-2136, mmu-miR-466l-5p, mmu-miR-466d-5p, mmu-miR-3062-5p, mmu-miR-743b-3p, mmu-miR-704, mmu-miR-466k, mmu-miR-1938, mmu-miR-1195, mmu-miR-3089-5p

microRNA set: mismatched DNA binding (GO:0030983)
